# Marden-Walker Syndrome

Organism: Rattus norvegicus
Source: Rat Genome Database disease ontology annotations
Evidence codes: ISO sequence orthology

Genes annotated directly (1):
- Piezo2 (piezo-type mechanosensitive ion channel component 2): ISO from CTD; ISO from OMIM; ISO from ClinVar PMID:24726473

Identifier: DOID:9000467
Synonyms: Blepharophimosis, micrognathia, immobile facies, kyphoscoliosis, limb contractures, pigeon breast, and arachnodactyly; Connective Tissue Disorder, Marden-Walker Type; Generalized connective tissue syndrome; MWKS; MWS
Parent terms: is a blepharophimosis; is a syndrome; is a connective tissue disease; is a Arachnodactyly; is a Contracture; is a Multiple Abnormalities
